Macro domain containing
Homo sapiens, HGNC gene groups

References: PMID:21421074, PMID:23736681.

Identifier: HGNC group 1693

Members (10):
CHD1L, GDAP2, MACROD1, MACROD2, MACROH2A1, MACROH2A2, OARD1, PARP14, PARP15, PARP9
